# inter-Golgi cisterna vesicle-mediated transport

Organism: Canis lupus familiaris
Source: Gene Ontology annotations
Aspect: biological process
Evidence codes: IEA electronic annotation

The directed movement of substances from one Golgi cisterna to another, mediated by small transport vesicles.

Genes annotated directly (1):
- GOSR1 (golgi SNAP receptor complex member 1): involved in, IEA

Identifier: GO:0048219
Synonyms: inter-Golgi cisterna transport
Parent terms: is a intra-Golgi vesicle-mediated transport
